HEYL (hes related family bHLH transcription factor with YRPW motif like) (part 2 of 2)
Homo sapiens, TFLink, small- and large-scale evidence

Targets, continued:
NCAPH2, NCBP1, NCKAP5L, NCLN, NCOA2, NCOA3, NCOA7, NCOR2, NCSTN, NDC1, NDFIP2, NDOR1, NDRG1, NDUFA13, NDUFA3, NDUFAF1, NDUFAF3, NDUFB1, NDUFB11, NDUFB2, NDUFB6, NDUFB7, NDUFB9, NDUFC1, NDUFS2,
NDUFS3, NDUFS4, NDUFS7, NDUFS8, NDUFV1, NDUFV3, NECAP1, NECTIN2, NEDD9, NEIL1, NEIL3, NEK10, NEK11, NEK4, NEK8, NEK9, NELFA, NELFE, NEMF, NEMP1, NEU1, NEURL2, NEURL4, NFATC2IP, NFATC4,
NFE2L1, NFIC, NFKB1, NFKBIB, NFS1, NFX1, NFXL1, NFYA, NGDN, NGLY1, NGRN, NHLRC1, NHP2, NIFK, NIP7, NIPAL3, NIPSNAP2, NIPSNAP3A, NIT1, NKAP, NKAPD1, NKIRAS2, NKTR, NLGN2, NLN,
NLRC5, NMB, NME2, NME6, NME7, NME9, NMNAT1, NMRAL1, NMT1, NNT, NOL12, NOL3, NOL6, NOL7, NOL8, NOL9, NOP10, NOP14, NOP2, NOP53, NOP56, NOP58, NOS3, NOSIP, NOTCH1,
NPDC1, NPHP4, NPHS1, NPM1, NPM3, NPNT, NPRL2, NR1H2, NR1H3, NR2F2, NR3C2, NR4A2, NR4A3, NR6A1, NRBF2, NRDE2, NRL, NRN1, NRP1, NRXN3, NSA2, NSL1, NSMCE1, NSMCE3, NSRP1,
NSUN2, NSUN3, NSUN4, NSUN6, NTMT1, NTPCR, NUAK2, NUBP2, NUCB1, NUCB2, NUCKS1, NUCLEOLIN, NUDCD1, NUDT16, NUDT19, NUDT22, NUDT3, NUDT4, NUDT4B, NUDT5, NUF2, NUFIP2, NUMA1, NUMB, NUMBL,
NUP107, NUP133, NUP155, NUP188, NUP214, NUP35, NUP37, NUP43, NUP54, NUP62, NUP98, NUTF2, NUTM1, NWD1, NXF1, NXN, NXNL2, NXPE3, NXT2, OARD1, OAS3, OASL, OAZ2, OCIAD1, OCIAD2,
OCLN, ODAD1, ODAD4, ODF2L, ODR4, OGA, OGDH, OGFOD1, OOEP, OPA1, OPA3, ORC1, ORC3, ORC6, ORMDL2, ORMDL3, OS9, OSBP, OSBPL8, OSBPL9, OSCAR, OSGEPL1, OTUB1, OTUD4, OTULIN,
OTX1, OVCA2, OXSM, P4HA1, P4HB, PA2G4, PAAF1, PAAT, PABPC1L, PACC1, PACSIN3, PADI4, PAF1, PAFAH1B1, PAFAH1B2, PAIP2, PAIP2B, PAK1IP1, PALM2AKAP2, PAN2, PAN3, PANK1, PANK2, PANK3, PAOX,
PAPSS1, PAQR4, PARD6A, PARK7, PARL, PARN, PARP10, PARP11, PARP16, PARP3, PARP6, PARP9, PARPBP, PARS2, PASK, PATL1, PAXBP1, PBX2, PCBP2, PCBP4, PCDH1, PCDH12, PCGF1, PCK1, PCK2,
PCLAF, PCMT1, PCMTD1, PCNA, PCNP, PCOLCE, PCSK9, PCYOX1, PCYOX1L, PCYT1A, PDCD10, PDCD11, PDCD6, PDCD7, PDCL, PDE12, PDE4A, PDE4C, PDE4D, PDE6D, PDE7A, PDHB, PDHX, PDIA4, PDIK1L,
PDK2, PDLIM7, PDP1, PDP2, PEBP1, PELI1, PEMT, PER1, PES1, PEX1, PEX11A, PEX11B, PEX13, PEX2, PEX39, PEX5, PFAS, PFDN1, PFDN2, PFDN4, PFKFB4, PFKM, PFN1, PGAM5, PGAP2,
PGAP4, PGBD2, PGBD3, PGBD4, PGD, PGRMC2, PHAF1, PHC1, PHC3, PHF1, PHF20, PHF23, PHGDH, PHLDA1, PHLDB1, PHOSPHO2, PHOX2A, PHRF1, PHTF1, PHYH, PIAS4, PIBF1, PICK1, PIERCE2, PIF1,
PIGB, PIGG, PIGL, PIGN, PIGO, PIGP, PIGS, PIGT, PIGU, PIH1D2, PIK3C2A, PIK3C2B, PIK3R2, PIK3R4, PIKFYVE, PIM1, PIM2, PIMREG, PINX1, PIP4K2C, PIP4P1, PIP5K1A, PIP5K1B, PISD, PITHD1,
PITPNB, PITPNC1, PITRM1, PITX2, PIWIL2, PJA2, PKD1, PKM, PKMYT1, PLA2G6, PLAA, PLAC8, PLAGL2, PLAU, PLBD1, PLBD2, PLCB1, PLCD1, PLCH1, PLCXD2, PLD1, PLD6, PLEKHB2, PLEKHG2, PLEKHH3,
PLEKHJ1, PLEKHM3, PLIN3, PLK2, PLK4, PLOD3, PLPP1, PLPP5, PLS1, PLSCR4, PLXDC1, PLXNB1, PMEL, PMM1, PMPCA, PMS2, PMVK, PNISR, PNPLA4, PNPLA8, PNPO, PNPT1, PNRC2, POC1B, POC1B-GALNT4,
POC5, POFUT3, POFUT4, POGLUT1, POLA2, POLD1, POLD2, POLD3, POLDIP3, POLG, POLG2, POLK, POLM, POLR1D, POLR1E, POLR1H, POLR2A, POLR2B, POLR2H, POLR3A, POLR3E, POLR3K, POLRMT, POM121, POM121C,
POMT2, PON2, POP1, POP4, POP5, POP7, POR, POU2AF1, POU2F1, PPAN, PPARG, PPCDC, PPFIA1, PPFIA3, PPFIBP1, PPFIBP2, PPIA, PPIB, PPIH, PPIL2, PPIL4, PPIP5K2, PPM1D, PPM1G, PPM1K,
PPM1L, PPM1N, PPME1, PPOX, PPP1CB, PPP1R10, PPP1R12B, PPP1R12C, PPP1R13L, PPP1R14B, PPP1R18, PPP1R1B, PPP1R2, PPP1R37, PPP1R3D, PPP1R3F, PPP1R7, PPP2R1A, PPP2R2D, PPP2R3B, PPP2R3C, PPP2R5B, PPP3CA, PPP3R1, PPP4R3A,
PPP4R3B, PPP6R1, PPRC1, PRADC1, PRC1, PRDM1, PRDX1, PRDX5, PRH1, PRICKLE3, PRICKLE4, PRIM1, PRIM2, PRKAB1, PRKAG1, PRKAR1A, PRKAR1B, PRKCH, PRKCI, PRKG1, PRKRA, PRMT1, PRMT2IP, PRMT3, PRMT5,
PRMT6, PRORP, PRP4K, PRPF19, PRPF31, PRPF38A, PRPF6, PRPF8, PRPSAP1, PRPSAP2, PRR11, PRR13, PRR14, PRR14L, PRR15, PRR4, PRR5L, PRR7, PRRG2, PRSS16, PRSS22, PSAP, PSMA1, PSMA4, PSMB1,
PSMB10, PSMB3, PSMB4, PSMB6, PSMB9, PSMC2, PSMC3, PSMC3IP, PSMC4, PSMD1, PSMD12, PSMD13, PSMD14, PSMD3, PSMD4, PSMD8, PSMD9, PSME2, PSME3, PSME3IP1, PSMG4, PSPH, PSTK, PTBP1, PTBP2,
PTCD1, PTCD2, PTEN, PTGES2, PTGES3L, PTK2B, PTK6, PTMS, PTPA, PTPDC1, PTPN11, PTPN12, PTPN13, PTPRE, PTPRG, PTPRK, PTPRO, PTRH1, PTRH2, PUM1, PUM3, PURA, PURB, PUS1, PUS7L,
PWP1, PXMP2, PXT1, PYCR2, PYGO2, PYURF, QNG1, QTMAN, QTRT1, QTRT2, R3HDM2, RAB10, RAB11A, RAB11B, RAB11FIP3, RAB14, RAB18, RAB1A, RAB21, RAB26, RAB27B, RAB28, RAB29, RAB30, RAB33B,
RAB35, RAB3D, RAB3GAP1, RAB3IP, RAB40C, RAB5A, RAB5B, RAB5C, RAB5IF, RABAC1, RABGEF1, RABGGTB, RABIF, RAD1, RAD18, RAD23B, RAD54B, RAD54L, RAD9A, RAG1, RAI14, RALA, RALB, RALGAPA2, RALGDS,
RALY, RANBP1, RANBP10, RANBP2, RANGAP1, RAP1B, RAP1GDS1, RAP2B, RAPGEF2, RAPGEF3, RAPGEF6, RARG, RARS1, RARS2, RASA1, RASSF1, RASSF6, RB1CC1, RBBP5, RBBP8, RBBP8NL, RBCK1, RBFA, RBIS, RBKS,
RBL2, RBM10, RBM12, RBM14, RBM18, RBM19, RBM26, RBM27, RBM3, RBM33, RBM39, RBM4, RBM42, RBM47, RBM4B, RBM8A, RBMXL1, RBPJ, RBPMS, RBSN, RC3H1, RC3H2, RCAN1, RCBTB2, RCC1,
RCCD1, RCE1, RCOR3, RDH10, RECQL5, REEP5, REL, RELL1, RELL2, RERE, RETREG2, RETREG3, RETSAT, REV3L, REX1BD, REXO2, REXO4, REXO5, RFC1, RFC2, RFC3, RFC4, RFESD, RFX5, RFXANK,
RGL1, RGL2, RGMB, RGP1, RGS12, RGS5, RGS9, RGS9BP, RHBDD2, RHBDD3, RHBDF1, RHOA, RHOB, RHOC, RHOF, RHOG, RHOQ, RHPN1, RIDA, RIGI, RIMOC1, RIN2, RING1, RIOK1, RIOK3,
RIPK4, RITA1, RLF, RLIG1, RMC1, RMDN1, RMDN2, RMND1, RNASEH1, RNASEH2A, RND1, RND3, RNF10, RNF11, RNF111, RNF121, RNF123, RNF139, RNF145, RNF167, RNF187, RNF19A, RNF20, RNF31, RNF38,
RNF43, RNF44, RNF5, RNFT2, RNGTT, RNH1, RNMT, RNPEP, RNPS1, RO60, ROBO3, ROCK1, ROMO1, ROR1, RPA2, RPA3, RPAP1, RPAP2, RPE, RPGRIP1L, RPH3AL, RPIA, RPL10A, RPL11, RPL17,
RPL17-C18orf32, RPL18A, RPL19, RPL22L1, RPL23, RPL26, RPL27, RPL27A, RPL28, RPL3, RPL31, RPL32, RPL35A, RPL36, RPL37A, RPL39L, RPL4, RPL5, RPL6, RPL7, RPL7A, RPL7L1, RPL8, RPLP0, RPP21,
RPP40, RPRD1A, RPS10, RPS10-NUDT3, RPS11, RPS15, RPS15A, RPS16, RPS18, RPS19BP1, RPS20, RPS21, RPS23, RPS24, RPS26, RPS27A, RPS27L, RPS29, RPS3, RPS3A, RPS5, RPS6, RPS6KA5, RPS6KB1, RPS6KB2,
RPS8, RPS9, RPUSD2, RPUSD3, RPUSD4, RRAGA, RRAGC, RRAS, RRM2, RRM2B, RRN3, RRP15, RRP8, RRP9, RSBN1, RSBN1L, RSF1, RSL1D1, RSL24D1, RSPH3, RSPRY1, RSRC1, RSRP1, RTN2, RTN4,
RTTN, RUNDC1, RUNX1, RUNX2, RUSC1, RWDD1, RXFP4, S100A11, S100A16, S100A4, S100A6, S100PBP, SAAL1, SACK1D, SACK1E, SAE1, SAFB, SAFB2, SAMD12, SAMD13, SAMD9, SAMM50, SAMTOR, SAP18, SAP30BP,
SAP30L, SAR1A, SAR1B, SARAF, SARNP, SART1, SASS6, SATB1, SATB2, SAV1, SAXO2, SBDS, SBNO1, SBNO2, SCAF1, SCAF11, SCAMP1, SCAMP5, SCAND1, SCAP, SCARB2, SCCPDH, SCN4B, SCN5A, SCNN1A,
SCOC, SCRN2, SCYL3, SDC1, SDE2, SDF2, SDHAF3, SDR16C5, SEC11A, SEC11C, SEC22B, SEC23A, SEC23IP, SEC24A, SEC24C, SEC24D, SEC31A, SEC61B, SEC61G, SEC63, SECISBP2, SEH1L, SEL1L, SEL1L3, SELENOH,
SELENOK, SELENOM, SELENOP, SELENOT, SELENOW, SEM1, SEMA3A, SEMA3B, SEMA3C, SEMA4B, SEMA4F, SENP1, SENP2, SEPSECS, SEPTIN1, SEPTIN9, SERAC1, SERBP1, SERINC2, SERINC4, SERINC5, SERP1, SERPINI1, SERTAD1, SERTAD2,
SESN1, SETD1B, SETD2, SETD6, SETD7, SETD9, SETDB2, SETMAR, SF3A2, SF3A3, SF3B5, SFPQ, SFSWAP, SFT2D1, SFT2D3, SFXN2, SFXN5, SGF29, SGK2, SGK3, SGTA, SGTB, SH2B1, SH2D3C, SH3BGRL2,
SH3D19, SHARPIN, SHC4, SHCBP1, SHISA5, SHLD3, SHOC2, SHOX2, SIAH2, SIDT1, SIK3, SIKE1, SINHCAF, SIPA1L1, SIPA1L3, SIRAL1, SIRAL2, SIRT2, SIRT3, SIRT4, SIRT6, SIVA1, SIX5, SKA2, SKA3,
SKIC2, SKIC3, SKP1, SKP2, SLBP, SLC12A2, SLC12A6, SLC16A13, SLC17A5, SLC17A7, SLC18B1, SLC19A2, SLC1A1, SLC1A3, SLC1A5, SLC20A1, SLC24A1, SLC25A11, SLC25A12, SLC25A13, SLC25A16, SLC25A17, SLC25A19, SLC25A23, SLC25A25,
SLC25A26, SLC25A27, SLC25A28, SLC25A35, SLC25A37, SLC25A42, SLC25A44, SLC25A53, SLC25A6, SLC26A11, SLC26A2, SLC27A5, SLC2A4, SLC2A8, SLC30A5, SLC31A1, SLC33A1, SLC35A3, SLC35A4, SLC35B3, SLC35C1, SLC35E3, SLC37A3, SLC38A1, SLC38A2,
SLC38A6, SLC38A9, SLC39A1, SLC39A6, SLC39A7, SLC3A2, SLC41A1, SLC43A2, SLC44A1, SLC45A4, SLC4A1AP, SLC4A2, SLC4A8, SLC50A1, SLC52A3, SLC60A1, SLC60A2, SLC61A1, SLC7A11, SLC9A1, SLC9A5, SLC9A6, SLC9B1, SLC9B2, SLCO2B1,
SLCO5A1, SLFN5, SLIRP, SLMAP, SLPI, SLTM, SLX4, SMAD1, SMAGP, SMAP1, SMARCAD1, SMARCAL1, SMARCC2, SMARCD2, SMARCD3, SMG8, SMIM12, SMIM20, SMIM30, SMIM7, SMKR1, SMPDL3A, SMTN, SMU1, SMYD2,
SNAP23, SNAP29, SNAPC3, SNAPC5, SNAPIN, SNRNP200, SNRNP25, SNRNP40, SNRNP48, SNRNP70, SNRPA, SNRPA1, SNRPD1, SNRPE, SNTB2, SNX14, SNX15, SNX29, SNX30, SNX5, SNX6, SNX8, SOBP, SOCS1, SOCS3,
SOCS4, SOCS7, SORL1, SOS2, SOX7, SOX9, SP4, SP8, SPAG5, SPAG9, SPAST, SPATA1, SPATA2, SPATA24, SPATA7, SPATS2, SPATS2L, SPC24, SPC25, SPCS1, SPCS2, SPECC1, SPG21, SPHK1, SPICE1,
SPIN1, SPINT2, SPNS1, SPOUT1, SPPL2A, SPPL3, SPRED1, SPRING, SPRY1, SPRYD4, SPSB1, SPSB3, SPTAN1, SPTBN1, SPTBN4, SPTLC1, SPTLC3, SPTY2D1, SQLE, SQSTM1, SRCAP, SREK1, SRF, SRFBP1, SRGAP3,
SRP19, SRPK1, SRPRB, SRRD, SRRM1, SRRM2, SRSF1, SRSF10, SRSF11, SRSF2, SRSF3, SRSF4, SRSF5, SRSF6, SRSF9, SSBP2, SSR3, ST20, ST3GAL1, ST3GAL3, ST6GAL1, ST6GAL2, ST7L, STAG2, STAMBP,
STAP2, STARD10, STARD3, STARD3NL, STARD4, STARD6, STARD9, STAT1, STAT3, STAT6, STEAP1, STIL, STIM1, STIM2, STK10, STK11IP, STK17A, STK4, STK40, STN1, STPG1, STRADB, STT3B, STX10, STX3,
STX4, STX5, STX6, STYXL1, SUGCT, SUGP1, SUGP2, SUGT1, SUMF1, SUMF2, SUMO1, SUPT16H, SUPT3H, SUPT4H1, SUPT5H, SUPT6H, SUPT7L, SYCE2, SYK, SYNCRIP, SYNJ2BP, SYNJ2BP-COX16, SYS1, SYS1-DBNDD2, SYVN1,
SZRD1, SZT2, TAB1, TACC2, TACO1, TADA3, TAF10, TAF11, TAF1C, TAF2, TAF3, TAF6L, TAF7, TAF8, TAFA2, TAGLN2, TAMM41, TANGO6, TANK, TAOK1, TAPBP, TARDBP, TAS1R1, TAS2R14, TATDN1,
TATDN3, TAX1BP1, TBC1D1, TBC1D13, TBC1D14, TBC1D15, TBC1D16, TBC1D19, TBC1D2, TBC1D22A, TBC1D23, TBC1D30, TBC1D31, TBC1D4, TBCCD1, TBCE, TBCK, TBK1, TBL3, TBP, TBX3, TBX6, TC2N, TCERG1, TCF12,
TCF19, TCF3, TCP1, TCP11L2, TCTA, TDG, TDP1, TDRD3, TDRD7, TDRKH, TEAD1, TECPR1, TECPR2, TEDC1, TEDC2, TEF, TEFM, TEP1, TESK2, TEX264, TEX30, TEX48, TEX9, TFAP2A, TFB1M,
TFG, TFIP11, TFPT, TGOLN2, TGS1, THADA, THAP11, THAP12, THAP2, THAP5, THAP7, THBS3, THEM4, THNSL1, THOC5, THRAP3, THSD4, THUMPD3, THYN1, TIAL1, TICAM2, TICRR, TIFA, TIGD1, TIMELESS,
TIMM10B, TIMM13, TIMM17A, TIMM22, TIMM44, TIMM8A, TIMMDC1, TINAGL1, TIPARP, TIPE1, TIPIN, TK2, TKFC, TLCD1, TLE1, TLE3, TLK1, TLL2, TLN1, TLNRD1, TM2D2, TM4SF4, TM9SF1, TMA16, TMA7,
TMBIM4, TMBIM6, TMC5, TMCC3, TMCO1, TMCO6, TMED1, TMED10, TMED2, TMED5, TMED7, TMEM101, TMEM106C, TMEM115, TMEM123, TMEM125, TMEM126A, TMEM126B, TMEM135, TMEM138, TMEM147, TMEM150B, TMEM164, TMEM165, TMEM170A,
TMEM177, TMEM179B, TMEM18, TMEM183A, TMEM184C, TMEM187, TMEM203, TMEM205, TMEM223, TMEM231, TMEM234, TMEM243, TMEM248, TMEM256, TMEM256-PLSCR3, TMEM259, TMEM33, TMEM38A, TMEM38B, TMEM39A, TMEM41A, TMEM41B, TMEM45A, TMEM53, TMEM62,
TMEM67, TMEM68, TMEM87A, TMEM87B, TMEM8B, TMEM9, TMF1, TMPO, TMPRSS4, TMSB10, TMX3, TNFRSF10A, TNFRSF10B, TNFRSF21, TNFSF9, TNIK, TNK2, TNKS2, TNPO1, TNRC6B, TNRC6C, TNS2, TOB2, TOGARAM1, TOM1,
TOM1L2, TOMM20, TOMM22, TOMM34, TOMM40, TOMM40L, TOMM70, TOP2A, TOP2B, TOPORS, TOR2A, TP53, TP53BP1, TPD52L2, TPGS2, TPK1, TPM4, TPMT, TPP2, TPR, TPRKB, TPRN, TRABD2A, TRADD, TRAF6,
TRAFD1, TRAK2, TRAPPC12, TRAPPC13, TRAPPC6A, TRAPPC9, TRDMT1, TREX1, TRIAP1, TRIB1, TRIM15, TRIM2, TRIM23, TRIM24, TRIM26, TRIM27, TRIM29, TRIM33, TRIM35, TRIM37, TRIM39, TRIM41, TRIM47, TRIM59, TRIM68,
TRIM69, TRIP10, TRIP11, TRIP12, TRIP4, TRIT1, TRMT10A, TRMT10C, TRMT112, TRMT13, TRMT2A, TRMT5, TRMT61A, TRMT61B, TRNAU1AP, TRPM7, TRPT1, TRUB1, TSACC, TSC22D1, TSC22D4, TSEN2, TSFM, TSG101, TSGA10,
TSLIG2, TSLIG3A, TSLIG3C, TSN, TSNAX, TSNAX-DISC1, TSNAXIP1, TSPAN1, TSPAN13, TSPAN8, TSPYL4, TSR2, TSSK6, TST, TSTD2, TTBK2, TTC14, TTC16, TTC19, TTC21B, TTC22, TTC3, TTC31, TTC32, TTC4,
TTC8, TTC9C, TTK, TTLL11, TTYH3, TUBA1B, TUBA1C, TUBA4A, TUBD1, TUBG1, TUBG2, TUBGCP3, TUBGCP5, TUT7, TWF1, TWF2, TWNK, TXN2, TXNDC11, TXNDC12, TXNIP, TXNL1, TXNL4A, TXNL4B, TXNRD1,
TYSND1, TYW1B, TYW5, TZMP1, U2AF2, U2SURP, UACA, UBA1, UBAP2, UBAP2L, UBB, UBE2B, UBE2C, UBE2D2, UBE2D3, UBE2D4, UBE2G1, UBE2G2, UBE2H, UBE2I, UBE2M, UBE2N, UBE2Q2, UBE2S, UBE2W,
UBE2Z, UBE4A, UBE4B, UBL5, UBN2, UBOX5, UBP1, UBQLN1, UBQLN4, UBR4, UBR5, UBR7, UBTD1, UBXN1, UBXN7, UBXN8, UCHL5, UEVLD, UFC1, UFSP1, UGGT1, UGP2, UGT8, ULBP3, ULK4,
UNC13D, UNG, UPF2, UPF3B, UPRT, UQCC1, UQCC2, UQCC4, UQCC6, UQCR10, UQCR11, UQCRB, UQCRC1, UQCRC2, UQCRH, UQCRQ, URGCP, USB1, USE1, USF3, USP15, USP2, USP22, USP24, USP34,
USP35, USP36, USP37, USP39, USP42, USP54, USPL1, UST, UTP15, UTP25, UTRN, UTS2B, UVSSA, VAMP7, VAPA, VARS2, VCF1, VCL, VDAC2, VDR, VEGFA, VEZT, VGF, VGLL3, VGLL4,
VHL, VIL1, VILL, VIPAS39, VIPR1, VIRMA, VMP1, VOPP1, VPS11, VPS28, VPS33B, VPS35, VPS35L, VPS37A, VPS37C, VPS39, VPS41, VPS4A, VPS50, VPS52, VPS53, VPS54, VPS8, VSIG10, VSNL1,
VTI1A, VWA3B, VWA8, VWDE, WAC, WARS1, WASHC4, WBP11, WBP1L, WBP2, WDFY2, WDHD1, WDPCP, WDR11, WDR12, WDR18, WDR24, WDR25, WDR26, WDR27, WDR3, WDR33, WDR37, WDR38, WDR4,
WDR41, WDR45, WDR53, WDR55, WDR62, WDR7, WDR73, WDR74, WDR82, WDR87, WDR90, WDR93, WIPF2, WIPI1, WNK1, WNT10A, WRAP53, WSB2, WWC1, XKR9, XPC, XPNPEP1, XPO1, XPO6, XPR1,
XRCC5, XRN2, XRRA1, XTBD1, XYLB, XYLT2, YAE1, YARS1, YBX1, YBX2, YBX3, YIF1B, YIPF7, YJU2, YJU2B, YPEL5, YTHDC2, YTHDF3, YWHAB, YWHAE, YWHAH, YWHAQ, YWHAZ, YY1AP1, ZBED11,
ZBED5, ZBTB1, ZBTB17, ZBTB22, ZBTB26, ZBTB35, ZBTB37, ZBTB4, ZBTB7B, ZBTB7C, ZC2HC1C, ZC3H10, ZC3H12A, ZC3H12D, ZC3H6, ZC3HAV1L, ZC3HC1, ZCCHC10, ZCCHC17, ZCCHC2, ZCCHC4, ZCCHC7, ZCCHC8, ZCCHC9, ZDHHC13,
ZDHHC16, ZDHHC17, ZDHHC23, ZDHHC4, ZDHHC5, ZDHHC6, ZDHHC7, ZFAND1, ZFAND2A, ZFAND2B, ZFAND5, ZFAND6, ZFC3H1, ZFP1, ZFP2, ZFP36L1, ZFP62, ZFP64, ZFP90, ZFR2, ZHX1, ZHX1-C8orf76, ZKSCAN2, ZKSCAN5, ZKSCAN8,
ZMAT5, ZMYM1, ZMYM6, ZNF106, ZNF133, ZNF142, ZNF148, ZNF165, ZNF169, ZNF174, ZNF18, ZNF181, ZNF184, ZNF185, ZNF189, ZNF200, ZNF202, ZNF205, ZNF213, ZNF239, ZNF263, ZNF280D, ZNF282, ZNF3, ZNF317,
ZNF319, ZNF320, ZNF337, ZNF33B, ZNF341, ZNF391, ZNF394, ZNF395, ZNF407, ZNF408, ZNF425, ZNF428, ZNF436, ZNF438, ZNF440, ZNF445, ZNF446, ZNF460, ZNF48, ZNF484, ZNF490, ZNF501, ZNF512, ZNF518A, ZNF524,
ZNF526, ZNF546, ZNF555, ZNF557, ZNF574, ZNF581, ZNF584, ZNF585B, ZNF589, ZNF592, ZNF593, ZNF594, ZNF614, ZNF616, ZNF621, ZNF628, ZNF641, ZNF646, ZNF668, ZNF672, ZNF674, ZNF684, ZNF687, ZNF688, ZNF689,
ZNF695, ZNF709, ZNF721, ZNF764, ZNF770, ZNF771, ZNF774, ZNF780A, ZNF783, ZNF784, ZNF785, ZNF786, ZNF791, ZNF823, ZNF830, ZNF839, ZNF846, ZNF862, ZNF92, ZNFX1, ZNHIT1, ZNHIT2, ZNRD2, ZNRF2, ZRANB2,
ZRSR2, ZSCAN20, ZSCAN29, ZSCAN30, ZSCAN32, ZSCAN9, ZSWIM1, ZSWIM4, ZWILCH, ZXDC, ZZEF1
